Relations of Homo sapiens LMTK2 in curated interaction databases, through Pathway Commons

LMTK2 interacts with ABCE1 (IntAct/BioGRID) [PMID 35384245]; ATAD3B (IntAct/BioGRID) [PMID 35384245]; ATG16L1 (BioGRID) [PMID 37689310]; ATP9A (BioGRID) [PMID 33961781]; CALM1 (BioGRID) [PMID 35384245]; CALM2 (IntAct/BioGRID) [PMID 35384245]; CALM3 (BioGRID) [PMID 35384245]; CAMK2D (IntAct) [PMID 29426014]; CAV1 (BioGRID) [PMID 34079125]; CCDC86 (IntAct/BioGRID) [PMID 35384245]; CDC14A (IntAct/BioGRID) [PMID 28065597]; CDC25C (IntAct/BioGRID) [PMID 28065597]; CDK5 (BioGRID) [PMID 12832520]; CDK5R1 (HPRD) [PMID 12832520]; CFAP263 (IntAct/BioGRID) [PMID 35384245]; CFTR (IntAct) [PMID 36012204]; CNBP (IntAct/BioGRID) [PMID 35384245]; DDX19A (IntAct/BioGRID) [PMID 35384245]; DENND6A (BioGRID) [PMID 34079125]; DHX9 (IntAct/BioGRID) [PMID 35384245]; DISC1 (IntAct) [PMID 31413325]; DNAJC9 (IntAct/BioGRID) [PMID 35384245]; DUSP14 (IntAct/BioGRID) [PMID 28065597]; DUSP19 (IntAct/BioGRID) [PMID 28065597]; DUSP29 (IntAct/BioGRID) [PMID 28065597].
LMTK2 interacts with DUSP6 (IntAct/BioGRID) [PMID 28065597]; EBNA1BP2 (IntAct/BioGRID) [PMID 35384245]; EIF2S1 (IntAct/BioGRID) [PMID 35384245]; EIF2S2 (IntAct/BioGRID) [PMID 35384245]; EMD (IntAct/BioGRID) [PMID 35384245]; ESR2 (BioGRID) [PMID 29509190]; FHIP1B (IntAct/BioGRID) [PMID 34882091]; FLOT1 (BioGRID) [PMID 34079125]; GJA1 (BioGRID) [PMID 34079125]; HAL (IntAct/BioGRID) [PMID 35384245]; HNRNPUL2 (IntAct/BioGRID) [PMID 35384245]; HSD17B4 (IntAct/BioGRID) [PMID 35384245]; HSPA1A (BioGRID) [PMID 35384245]; HSPA1B (BioGRID) [PMID 35384245]; HSPA7 (BioGRID) [PMID 35384245]; ILKAP (IntAct/BioGRID) [PMID 28065597]; INVS (IntAct/BioGRID) [PMID 35384245]; KARS1 (IntAct/BioGRID) [PMID 35384245]; KCNK3 (IntAct) [PMID 36012204]; KIF5B (IntAct/BioGRID) [PMID 35384245]; KIF5C (IntAct/BioGRID) [PMID 35384245]; KLC1 (IntAct/BioGRID) [PMID 35384245]; KLC2 (IntAct/BioGRID) [PMID 35384245]; KLC4 (IntAct/BioGRID) [PMID 35384245]; LAMTOR1 (BioGRID) [PMID 34079125].
LMTK2 interacts with LCK (BioGRID) [PMID 34079125]; LYN (BioGRID) [PMID 34079125]; MACROH2A1 (IntAct/BioGRID) [PMID 35384245]; MTMR6 (IntAct/BioGRID) [PMID 28065597]; MYO6 (IntAct/BioGRID) [PMID 18029400, 18429820, 19855435, 29467281]; NSUN2 (IntAct/BioGRID) [PMID 35384245]; NUP93 (IntAct/BioGRID) [PMID 35384245]; OCLN (BioGRID) [PMID 34079125]; PARP1 (IntAct/BioGRID) [PMID 35384245]; PEX14 (BioGRID) [PMID 34079125]; PPM1A (IntAct/BioGRID) [PMID 28065597]; PPM1F (IntAct/BioGRID) [PMID 28065597]; PPM1K (IntAct/BioGRID) [PMID 28065597]; PPP1CA (IntAct/BioGRID) [PMID 12393858, 28065597]; PPP1CB (IntAct/BioGRID) [PMID 28065597]; PPP1CC (IntAct/BioGRID) [PMID 21382349, 23080069, 24366813, 26186194, 26496610, 28065597 and 4 more]; PPP1R2 (IntAct/BioGRID/HPRD) [PMID 12393858, 35384245]; PPP1R3A (BioGRID) [PMID 24366813]; PPP1R7 (IntAct/BioGRID) [PMID 35384245]; PPP3CB (IntAct/BioGRID) [PMID 28065597]; PRKD3 (BioGRID) [PMID 35384245]; PRKDC (IntAct/BioGRID) [PMID 35384245]; PTPDC1 (IntAct/BioGRID) [PMID 28065597]; PTPN12 (IntAct/BioGRID) [PMID 28065597]; PTPN6 (IntAct/BioGRID) [PMID 28065597].
LMTK2 interacts with PTPRM (IntAct/BioGRID) [PMID 27880917]; PTPRR (IntAct/BioGRID) [PMID 28065597]; PYCR2 (IntAct/BioGRID) [PMID 35384245]; RAB11A (BioGRID) [PMID 34079125]; RAB11FIP5 (IntAct/BioGRID) [PMID 35384245]; RAB1C (IntAct) [PMID 35384245]; RAB4A (BioGRID) [PMID 34079125]; RAB6A (IntAct/BioGRID) [PMID 35384245]; RAB9A (BioGRID) [PMID 34079125]; RBM14 (IntAct/BioGRID) [PMID 35384245]; RPS29 (IntAct/BioGRID) [PMID 35384245]; SFN (IntAct/BioGRID) [PMID 36931259]; SIRT6 (BioGRID) [PMID 34244565]; SLC25A11 (IntAct/BioGRID) [PMID 35384245]; SLC34A2 (IntAct/BioGRID) [PMID 28514442, 33961781]; SORT1 (IntAct/BioGRID) [PMID 26496610]; SSRP1 (IntAct/BioGRID) [PMID 35384245]; STOML2 (IntAct/BioGRID) [PMID 35384245]; STX6 (BioGRID) [PMID 34079125]; STX7 (BioGRID) [PMID 34079125]; STYX (IntAct/BioGRID) [PMID 28065597]; SUPT16H (IntAct/BioGRID) [PMID 35384245]; TADA2B (IntAct/BioGRID) [PMID 35384245]; TOP3B (BioGRID) [PMID 35748872]; TPTE2 (IntAct/BioGRID) [PMID 28065597].
LMTK2 interacts with TRIM25 (BioGRID) [PMID 29117863]; UBE2N (IntAct/BioGRID) [PMID 35384245]; USP9X (IntAct/BioGRID) [PMID 35384245]; VIRMA (BioGRID) [PMID 29507755]; XPO5 (IntAct/BioGRID) [PMID 35384245]; YTHDC1 (IntAct/BioGRID) [PMID 35384245]; YWHAG (IntAct/BioGRID) [PMID 36931259]; YWHAH (IntAct/BioGRID) [PMID 36931259]; ZFPL1 (BioGRID) [PMID 34079125].